PD227141
Homo sapiens, Probes & Drugs

Targets (6):
- SMN1 (survival of motor neuron 1, telomeric): biochemical pActivity 6.1
- MAPT (microtubule associated protein tau): biochemical pActivity 4.7
- HPGD (15-hydroxyprostaglandin dehydrogenase): biochemical pActivity 4.4
- KMT2A (lysine methyltransferase 2A): biochemical pActivity 4.75
- MEN1 (menin 1): biochemical pActivity 4.75
- RORC (RAR related orphan receptor C): biochemical pActivity 4.45
